Adgrg2
Mus musculus, miEAA, miRTarBase mature

microRNAs (2):
- mmu-miR-692
- mmu-miR-712-5p
